Organism: Homo sapiens
Source: Harmonizome
Gene-disease associations curated from genetic association studies

IFNG, IL10, IL18, TLR4 (bronchiolitis, viral)
ERCC2, OGG1, XPC (colorectal neoplasms; helicobacter infections; disease cluster belonging to disease group cancer (Genetic Association Database))
RET (multiple endocrine neoplasia type 2b; An autosomal dominant disease characterized by medullary thyroid carcinoma, pheochromocytoma, multiple mucosal neuromas and intestinal ganglioneuromas, and often a marfanoid habitus and other skeletal abnormalities. (Human Disease Ontology, DOID_10016))
IL6, LTA, TNF (dental plaque; disease susceptibility; gingivitis; disease cluster belonging to disease group immune (Genetic Association Database))
MTHFR, TP53 (large-cell lymphomas; lymphoma, large b-cell, diffuse; disease cluster belonging to disease group cancer (Genetic Association Database))
RET (carcinoma, medullary; medullary carcinoma; multiple endocrine neoplasia type 2a; thyroid neoplasm; thyroid neoplasms; disease cluster belonging to disease group cancer (Genetic Association Database))
CYP1B1, DNMT1 (breast neoplasms; carcinoma, ductal, breast; invasive ductal breast carcinoma; mammary neoplasms; disease cluster belonging to disease group cancer (Genetic Association Database))
NPY, SLC6A3 (alcohol withdrawal)
TGFB1 (asbestosis; lung neoplasms; mesothelioma; silicosis; disease cluster belonging to disease group cancer (Genetic Association Database))
KCNH2, KCNQ1, SCN5A (depression ; long qt syndrome; disease cluster belonging to disease group cardiovascular (Genetic Association Database))
CETP (coronary disease; coronary heart disease; lipid metabolism, inborn errors; disease cluster belonging to disease group cardiovascular (Genetic Association Database))
PON1 (glucose response; disease cluster belonging to disease group metabolic (Genetic Association Database))
TCF7L2 (diabetes mellitus; fatty liver; disease cluster belonging to disease group metabolic (Genetic Association Database))
ACE, AGT (kidney failure; kidney; failure; lupus nephritis; nephritis sle; disease cluster belonging to disease group renal (Genetic Association Database))
ABCA4 (blind vision; blindness; retinal diseases; disease cluster belonging to disease group unknown (Genetic Association Database))
HLA-A, HLA-B, TAP1 (epstein-barr virus infections; nasopharyngeal neoplasms; disease cluster belonging to disease group cancer (Genetic Association Database))
F2, F5, MTHFR (activated protein c resistance; hyperhomocysteinemia; intracranial thrombosis; venous thrombosis; disease cluster belonging to disease group cardiovascular (Genetic Association Database))
CYBB, NCF1 (granulomatous disease, chronic)
ANKRD1 (cardiomyopathy, dilated; cardiomyopathy, hypertrophic; dcm - dilated cardiomyopathy; heart failure; hypertrophic cardiomyopathy; disease cluster belonging to disease group cardiovascular (Genetic Association Database))
MSH2, MSH6 (colorectal neoplasms, hereditary nonpolyposis; endometrial neoplasms;; disease cluster belonging to disease group cancer (Genetic Association Database))
APOE (alzheimer disease; memory disorders; disease cluster belonging to disease group neurological (Genetic Association Database))
F2, F5 (activated protein c resistance; postoperative complications; pulmonary embolism; pulmonary embolisms; thrombophilia; venous thrombosis; disease cluster belonging to disease group cardiovascular (Genetic Association Database))
FLG (asthma; eczema; rhinitis, allergic, seasonal; disease cluster belonging to disease group immune (Genetic Association Database))
TP53 (breast neoplasms; colorectal neoplasms; mammary neoplasms; disease cluster belonging to disease group cancer (Genetic Association Database))
TNF (chronic gvhd; disease cluster belonging to disease group immune (Genetic Association Database))
VDR, XK (hypercalcemia; sarcoidosis, pulmonary; disease cluster belonging to disease group metabolic (Genetic Association Database))
FLG (dermatitis, atopic; eczema; eczema allergic; hand dermatoses; disease cluster belonging to disease group immune (Genetic Association Database))
TTR (early-onset aggressive diffuse amyloidosis; disease cluster belonging to disease group cardiovascular (Genetic Association Database))
RETN (diabetes mellitus, type 2; diabetic angiopathies; stroke; disease cluster belonging to disease group metabolic (Genetic Association Database))
VEGFA (eye diseases; sarcoidosis; skin diseases; disease cluster belonging to disease group vision (Genetic Association Database))

Collection: GAD Gene-Disease Associations
